Organism: Homo sapiens
Source: miEAA, GO Annotations indirect mature

microRNAs (23):
hsa-miR-122-5p, hsa-miR-147a, hsa-miR-22-3p, hsa-miR-302c-5p, hsa-miR-323a-3p, hsa-miR-3682-5p, hsa-miR-3692-3p, hsa-miR-376a-3p, hsa-miR-376a-5p, hsa-miR-376b-3p, hsa-miR-376c-3p, hsa-miR-412-3p, hsa-miR-4436b-5p, hsa-miR-4639-3p, hsa-miR-4698, hsa-miR-4699-3p, hsa-miR-4705, hsa-miR-4719, hsa-miR-6509-3p, hsa-miR-676-5p, hsa-miR-6794-3p, hsa-miR-6837-3p, hsa-miR-8063

microRNA set: trophectodermal cell proliferation (GO:0001834)
